low-density lipoprotein particle (GO:0034362)
Homo sapiens, miEAA, GO Annotations indirect mature

microRNAs (73):
- hsa-miR-1225-3p
- hsa-miR-124-3p
- hsa-miR-1295b-5p
- hsa-miR-1470
- hsa-miR-184
- hsa-miR-1908-5p
- hsa-miR-1911-5p
- hsa-miR-1912-3p
- hsa-miR-199a-3p
- hsa-miR-199a-5p
- hsa-miR-3135b
- hsa-miR-3162-3p
- hsa-miR-3184-3p
- hsa-miR-3194-3p
- hsa-miR-323a-3p
- hsa-miR-335-5p
- hsa-miR-342-3p
- hsa-miR-3620-3p
- hsa-miR-3692-5p
- hsa-miR-377-3p
- hsa-miR-3925-3p
- hsa-miR-4267
- hsa-miR-4282
- hsa-miR-4300
- hsa-miR-4469
- hsa-miR-448
- hsa-miR-4487
- hsa-miR-4524b-3p
- hsa-miR-4633-3p
- hsa-miR-4667-3p
- hsa-miR-4749-3p
- hsa-miR-4768-5p
- hsa-miR-4775
- hsa-miR-4780
- hsa-miR-4789-3p
- hsa-miR-4790-3p
- hsa-miR-4804-5p
- hsa-miR-485-5p
- hsa-miR-499b-5p
- hsa-miR-500b-3p
- hsa-miR-502-5p
- hsa-miR-548p
- hsa-miR-551a
- hsa-miR-551b-3p
- hsa-miR-5571-5p
- hsa-miR-558
- hsa-miR-5591-5p
- hsa-miR-5691
- hsa-miR-590-3p
- hsa-miR-6071
- hsa-miR-624-5p
- hsa-miR-6500-5p
- hsa-miR-6726-5p
- hsa-miR-6728-3p
- hsa-miR-6769a-3p
- hsa-miR-6771-3p
- hsa-miR-6784-3p
- hsa-miR-6805-3p
- hsa-miR-6817-3p
- hsa-miR-6833-3p
- hsa-miR-6862-3p
- hsa-miR-6865-3p
- hsa-miR-6869-5p
- hsa-miR-6873-3p
- hsa-miR-6874-5p
- hsa-miR-7110-3p
- hsa-miR-7151-5p
- hsa-miR-766-3p
- hsa-miR-7702
- hsa-miR-8485
- hsa-miR-885-5p
- hsa-miR-920
- hsa-miR-93-3p
